# positive regulation of ERBB3 signaling pathway

Organism: Macaca mulatta
Source: Gene Ontology annotations
Aspect: biological process
Evidence codes: IEA electronic annotation

Any process that activates or increases the frequency, rate or extent of ERBB3 signaling pathway.

Genes annotated directly (1):
- RTN4 (reticulon 4): involved in, IEA

Identifier: GO:1905580
Synonyms: positive regulation of ERBB3 signalling pathway; positive regulation of HER3 signaling pathway; positive regulation of receptor tyrosine-protein kinase erbB-3 signaling pathway; up regulation of ERBB3 signaling pathway; up regulation of ERBB3 signalling pathway; up regulation of HER3 signaling pathway
Parent terms: is a positive regulation of ERBB signaling pathway; is a regulation of ERBB3 signaling pathway
Regulates: positively regulates ERBB3 signaling pathway
